Organism: Schizosaccharomyces pombe
Source: PomBase single-locus phenotype annotations

Genes whose perturbation gives this phenotype (3):
- act1 (actin): act1-48 (amino_acid_mutation, Not assayed or wild type, microscopy) PMID:10371213
- dip1 (endocytosis protein Dip1): dip1delta (deletion, microscopy) PMID:21620704
- myo1 (myosin I myo1): myo1delta (deletion, microscopy) PMID:16087707

Phenotype: abnormal actin cortical patch assembly
A cellular process phenotype observed in the vegetative growth phase of the life cycle in which actin cortical patch assembly is abnormal.
Identifier: FYPO:0000728
Synonyms: abnormal actin cortical patch assembly during vegetative growth; abnormal actin patch assembly; abnormal F-actin patch assembly
Parent terms: is a abnormal actin cortical patch organization
